Organism: Homo sapiens
Source: Human Phenotype Ontology gene annotations

Genes with this phenotype in their diseases (3):
- GATA2 (GATA binding protein 2): monocytopenia with susceptibility to infections (OMIM:614172, 1/1)
- RPS14 (ribosomal protein S14): chromosome 5q deletion syndrome (OMIM:153550); Myelodysplastic syndrome associated with isolated del(5q) chromosome abnormality (ORPHA:86841, frequent)
- GALE (UDP-galactose-4-epimerase): thrombocytopenia 13, syndromic (OMIM:620776, 2/2)

Phenotype: Megakaryocyte nucleus hypolobulation
The presence of megakaryocytes in the bone marrow whose nuclei are less lobulated than expected for the size of the nucleus.
Identifier: HP:0031385
Parent terms: is a Abnormal megakaryocyte morphology
